microRNA set: GDF10
Species: Homo sapiens
Database: miEAA, NPInter mature

microRNAs (32):
hsa-miR-16-1-3p hsa-miR-512-3p hsa-miR-659-3p hsa-miR-188-3p hsa-miR-154-3p hsa-miR-16-2-3p hsa-miR-496 hsa-miR-524-3p hsa-miR-625-3p hsa-miR-548n hsa-miR-520d-3p hsa-miR-4282 hsa-miR-1471 hsa-miR-586 hsa-miR-205-3p hsa-miR-450b-3p hsa-miR-662 hsa-miR-548c-3p hsa-miR-3145-3p hsa-miR-3163 hsa-miR-3152-3p hsa-miR-1260b hsa-miR-548l hsa-miR-410-3p hsa-miR-340-3p
hsa-miR-577 hsa-miR-630 hsa-miR-142-3p hsa-miR-376a-5p hsa-miR-195-3p hsa-miR-1260a hsa-miR-1283
